release of matrix enzymes from mitochondria (GO:0032976)
Mus musculus, miEAA, GO Annotations indirect mature

microRNAs (3):
mmu-miR-23a-3p, mmu-miR-27a-3p, mmu-miR-467a-5p
